Organism: Homo sapiens
Source: Harmonizome dataset HPO Gene-Disease Associations
Set type: phenotype
Association: gene-phenotype associations by mapping disease genes to disease phenotypes
Measurement: association by data aggregation

Genes (28):
- ACAN (aggrecan)
- ADAMTSL2 (ADAMTS like 2)
- CCN6 (cellular communication network factor 6)
- CDC6 (cell division cycle 6)
- CHST3 (carbohydrate sulfotransferase 3)
- COL10A1 (collagen type X alpha 1 chain)
- COL11A1 (collagen type XI alpha 1 chain)
- COL11A2 (collagen type XI alpha 2 chain)
- COL2A1 (collagen type II alpha 1 chain)
- COMP (cartilage oligomeric matrix protein)
- CREBBP (CREB binding lysine acetyltransferase)
- DYM (dymeclin)
- GNPTG (N-acetylglucosamine-1-phosphate transferase subunit gamma)
- HSPG2 (heparan sulfate proteoglycan 2)
- IFT140 (intraflagellar transport 140)
- IHH (Indian hedgehog signaling molecule)
- KIF22 (kinesin family member 22)
- MATN3 (matrilin 3)
- PCNT (pericentrin)
- PLOD3 (procollagen-lysine,2-oxoglutarate 5-dioxygenase 3)
- RET (ret proto-oncogene)
- SBDS (SBDS ribosome maturation factor)
- SLC26A2 (solute carrier family 26 member 2)
- SLC39A13 (solute carrier family 39 member 13)
- SMARCAL1 (SNF2 related chromatin remodeling annealing helicase 1)
- TBX4 (T-box transcription factor 4)
- TRAPPC2 (trafficking protein particle complex subunit 2)
- TRPS1 (transcriptional repressor GATA binding 1)

Set: abnormality of lower limb epiphysis morphology
An anomaly of one or more epiphyses of one or both legs. (Human Phenotype Ontology, HP_0006500)
Link: http://compbio.charite.de/hpoweb/showterm?id=HP:0006500
